# mitochondrial protein import pathway

Organism: Macaca mulatta
Source: Gene Ontology annotations
Aspect: biological process
Evidence codes: IEA electronic annotation

The import of proteins from the cytosol to their final destination in the mitochondria.

Genes annotated directly (1):
- SAMM50 (SAMM50 sorting and assembly machinery component): involved in, IEA

Further genes annotated to more specific terms (41):
TOMM22, TIMM50, TIMM23, MTCH1, AIFM1, TIMM8A, TOMM40L, DNAJC15, GFER, TIMM29, LOC693438, TIMM17B, H9H2V1, TOMM20L, F7H9E3, TIMM13, TOMM70, TOMM20, CHCHD4, ROMO1, HSP90AA1, TIMM17A, TIMM9, DNAJC19, GRPEL1,
TIMM21, HSPA4, TIMM44, TOMM40, DNLZ, CCS, TOMM7, AGK, TIMM10B, TOMM34, TIMM10, F7HB91, GRPEL2, HSPD1, MTCH2, TIMM22

Identifier: GO:7770058
Synonyms: mitochondrial protein import
Parent terms: is a mitochondrial transport
Child terms with annotated genes: protein import into mitochondrial matrix (25); protein insertion into mitochondrial inner membrane (10); protein import into mitochondrial intermembrane space (7); alpha helical protein insertion into mitochondrial outer membrane (3)
